Human immunodeficiency virus Transmission (HIV Tran)
Therapeutic Target Database, clinical trial target



Drugs by highest clinical status
Phase 3: Ushercell (modulator)
